Organism: Saccharomyces cerevisiae S288C
Source: Gene Ontology annotations
Aspect: cellular component
Evidence codes: IBA biological aspect of ancestor; IDA direct assay; IPI physical interaction

Genes annotated directly (2):
- VPS68 (Vps68p): part of, IDA PMID:18216282; IPI PMID:18216282; IPI with VPS55 PMID:18216282; IBA
- VPS55 (Vps55p): part of, IDA PMID:18216282; IPI PMID:18216282; IPI with VPS68 PMID:18216282; IBA

GO term: Vps55/Vps68 complex
A membrane-associated protein complex that is required for a late stage of endosomal transport. In budding yeast, this complex consists of Vps55p and Vps68p proteins.
Identifier: GO:0034424
Parent terms: is a membrane protein complex; part of endosome membrane
